# cone-rod dystrophy 24

Organism: Homo sapiens
Source: GenCC gene-disease validity submissions

Genes (1):
- UNC119 (unc-119 lipid binding chaperone): limited (unknown, Labcorp Genetics (formerly Invitae)) PMID:11006213 PMID:23563732; moderate (autosomal dominant, PanelApp Australia) PMID:11006213 PMID:22184408

Identifier: MONDO:0957240
